# tRNA 5'-leader removal

Organism: Schizosaccharomyces pombe
Source: Gene Ontology annotations
Aspect: biological process
Evidence codes: IBA biological aspect of ancestor; IEA electronic annotation; IMP mutant phenotype; ISS sequence or structural similarity

Generation of the mature 5'-end of the tRNA, usually via an endonucleolytic cleavage by RNase P.

Genes annotated directly (6):
- pop100 (Rnase P/MRP subunit): involved in, IEA; ISS; IBA
- pop4 (Rnase P/MRP subunit): involved in, IEA
- pop5 (Rnase P/MRP subunit Pop5): involved in, IEA; IBA
- pop7 (Rnase P/MRP subunit Pop7): involved in, IEA
- rpp40 (Rnase P subunit): involved in, IEA; IBA
- sla1 (La-motif domain-containing protein): involved in, IMP PMID:10983981

Identifier: GO:0001682
Synonyms: tRNA 5' leader removal
Parent terms: is a tRNA 5'-end processing
